Opioid Withdrawal
Homo sapiens, Harmonizome dataset DisGeNET Gene-Disease Associations

Link: https://www.disgenet.org/browser/0/1/0/C0029104
Set type: disease
Association: gene-disease associations curated from genetic association studies
Measurement: genetic association by data aggregation from genome-wide association and other genetic association studies

Genes (16):
- CAV1 (caveolin 1)
- CCL2 (C-C motif chemokine ligand 2)
- HCRT (hypocretin neuropeptide precursor)
- LUC7L3 (LUC7 like 3 pre-mRNA splicing factor)
- MAPK3 (mitogen-activated protein kinase 3)
- MTMR11 (myotubularin related protein 11)
- OPRK1 (opioid receptor kappa 1)
- OPRM1 (opioid receptor mu 1)
- OR2AG1 (olfactory receptor family 2 subfamily AG member 1)
- PANX1 (pannexin 1)
- PENK (proenkephalin)
- PPARG (peroxisome proliferator activated receptor gamma)
- RAF1 (Raf-1 proto-oncogene, serine/threonine kinase)
- RNASE3 (ribonuclease A family member 3)
- TRPV1 (transient receptor potential cation channel subfamily V member 1)
- WNT5B (Wnt family member 5B)
